Gene set: HP_SMALL_INTESTINAL_STENOSIS
Species: Homo sapiens
Database: MSigDB 2026.2.Hs, Human Phenotype Ontology
Description: Small intestinal stenosis. The narrowing or partial blockage of a portion of the small intestine. [https://orcid.org/0000-0002-0736-9199]
Exact source: HP:0012848

Members (29):
FANCF, FANCC, UBE2T, FAAP100, STRA6, FANCI, AK2, BRCA2, XRCC2, FANCG, BRIP1, FANCM, PALB2, MAD2L2, FANCL, WNT7B, SLX4, CDC45, FANCB, FANCE, RAD51, BRCA1, RFWD3, FANCD2, SMAD4,
FOXF1, RAD51C, ERCC4, FANCA
